GOBP_NEGATIVE_REGULATION_OF_MITOTIC_NUCLEAR_DIVISION
Mus musculus, MSigDB 2026.2.Mm, GO biological process

negative regulation of mitotic nuclear division

Exact source: GO:0045839

Members (62):
- Anapc15 (anaphase promoting complex C subunit 15)
- Apc (APC, WNT signaling pathway regulator)
- Arhgap33os (Rho GTPase activating protein 33, opposite strand)
- Atm (ataxia telangiectasia mutated)
- Aurkb (aurora kinase B)
- Birc5 (baculoviral IAP repeat-containing 5)
- Bmp4 (bone morphogenetic protein 4)
- Bmp7 (bone morphogenetic protein 7)
- Bub1 (BUB1, mitotic checkpoint serine/threonine kinase)
- Bub1b (BUB1B, mitotic checkpoint serine/threonine kinase)
- Bub3 (BUB3 mitotic checkpoint protein)
- Ccnb1 (cyclin B1)
- Cdc20 (cell division cycle 20)
- Cdca8 (cell division cycle associated 8)
- Cdk5rap2 (CDK5 regulatory subunit associated protein 2)
- Cenpe (centromere protein E)
- Cep192 (centrosomal protein 192)
- Chek1 (checkpoint kinase 1)
- Dusp1 (dual specificity phosphatase 1)
- Dync1li1 (dynein cytoplasmic 1 light intermediate chain 1)
- Esr1 (estrogen receptor 1 (alpha))
- Fbxo5 (F-box protein 5)
- Fgfr2 (fibroblast growth factor receptor 2)
- Fgfr3 (fibroblast growth factor receptor 3)
- Gen1 (GEN1, Holliday junction 5' flap endonuclease)
- Haspin (histone H3 associated protein kinase)
- Ik (IK cytokine)
- Incenp (inner centromere protein)
- Khdc3 (KH domain containing 3, subcortical maternal complex member)
- Klhl22 (kelch-like 22)
- Knl1 (kinetochore scaffold 1)
- Kntc1 (kinetochore associated 1)
- Lcmt1 (leucine carboxyl methyltransferase 1)
- Mad1l1 (MAD1 mitotic arrest deficient 1-like 1)
- Mad2l1 (MAD2 mitotic arrest deficient-like 1)
- Mad2l1bp (MAD2L1 binding protein)
- Mtbp (MDM2 binding protein)
- Ndc80 (NDC80 kinetochore complex component)
- Nme6 (NME/NM23 nucleoside diphosphate kinase 6)
- Nuf2 (NUF2, NDC80 kinetochore complex component)
- Plk1 (polo like kinase 1)
- Prap1 (proline-rich acidic protein 1)
- Prpf4b (pre-mRNA processing factor 4B)
- Psmg2 (proteasome (prosome, macropain) assembly chaperone 2)
- Rad21 (RAD21 cohesin complex component)
- Ska1 (spindle and kinetochore associated complex subunit 1)
- Ska3 (spindle and kinetochore associated complex subunit 3)
- Spc24 (SPC24, NDC80 kinetochore complex component, homolog (S. cerevisiae))
- Spc25 (SPC25, NDC80 kinetochore complex component, homolog (S. cerevisiae))
- Spdl1 (spindle apparatus coiled-coil protein 1)
- Tex14 (testis expressed gene 14 intercellular bridge forming factor)
- Tom1l1 (target of myb1-like 1 (chicken))
- Tom1l2 (target of myb1-like 2 (chicken))
- Tpr (translocated promoter region, nuclear basket protein)
- Trip13 (thyroid hormone receptor interactor 13)
- Ttk (Ttk protein kinase)
- Usp44 (ubiquitin specific peptidase 44)
- Xrcc3 (X-ray repair complementing 3)
- Zfp207 (zinc finger protein 207)
- Zw10 (zw10 kinetochore protein)
- Zwilch (zwilch kinetochore protein)
- Zwint (ZW10 interactor)
